Organism: Mus musculus
Source: DoRothEA, low-confidence levels D and E
Confidence scale: A (highest, curated) to E (lowest, predicted from motifs or co-expression)

Confidence E, positive mode of regulation (947):
Syk, Rassf4, Jak2, Siglecf, Parp8, Cyth4, H2-DMa, Pld6, Tada1, Stx4a, Rgl1, Hs3st2, Apex1, Fcnb, Pde1b, Stab1, Plxnd1, Smcr8, Prex1, AW549877, Samsn1, Depdc1a, Zfp335, Tex12, Stk10,
Tlr7, Iqcg, Snx20, Wdr81, Coq4, Ptgs1, Rab5a, Aldh6a1, Clec12b, Ceacam12, Ccrl2, Lzts2, Glb1, Irf8, Cnot8, Kcne3, Gal3st4, Mki67, Atp8b4, Med28, Sash3, Rcan3, Gcnt1, Dpyd, Cenpe,
Cd4, Flvcr2, Il10ra, Zc3h18, Cmtm6, Hps3, Rnase1, Psg25, Trim75, Eif4b, Irak3, Usp32, Hpse, Chst13, Nup188, Apobr, Sla, Usp9x, Parp12, Tbc1d31, Tnfrsf11a, Rfx5, Psg26, Gask1b, Ccr2,
Acrbp, Morc2b, Cd84, Lat2, Evi2b, Mndal, Vav1, Hcls1, Lap3, Supv3l1, Psg21, Rbm15, C1qb, Psg18, Calml4, Slc15a3, Grk3, Fmnl2, Slc11a2, Tnfaip3, Atp6v1g1, Milr1, Hps5, Hnmt, Emc2,
Naa50, Parvg, Wipf1, Arhgap4, Shtn1, Mafb, Ctsd, Celf2, Shcbp1, H2-Eb2, Ltap1, Picalm, Igsf6, Tmc8, Sh2b3, H2-DMb1, Rnf213, Tlr8, Cep170, Lcp1, Chic1, M6pr, Sirpa, Spi1, Cyb5r4,
Pdcd1lg2, Slc61a1, Tbc1d2, Cd302, Hdac5, Csf2ra, Blnk, Nudcd3, Plxdc2, Blm, Aff4, Pfpl, Sirpb1b, Asah1, Fabp9, Cdk7, I830077J02Rik, Morc2a, Dock11, Tec, Snx10, Traf3ip3, Itpripl2, Pld3, Bloc1s1,
Dnajc16, Cd37, C1rb, Far2, Clec7a, Eme1, Adcy7, Armcx6, Irak4, Usp28, Cep55, Nrros, Gpr34, Hnrnpd, Tmt1a2, Lpar5, Sema4c, Man2b1, Cstb, Ntmt1, Ceacam3, Runx1, Fpr-rs6, Pram1, Qtrt1,
Lacc1, Psg19, Dctn4, Retn, Nod2, Adgre1, Ctsc, Manba, Fcgr4, Relt, Sdf4, Gbp5, Hpgds, Slfn2, Rnf146, S100a4, Slc38a7, Brca2, Dclk1, Tmigd3, Psg23, Clec4e, Pde3b, Casp8, Cnep1r1,
Slc4a8, Git2, Pla2g2a, Ly86, Osbpl3, Rbm47, Alg1, Psg27, Gmfg, Cyba, Mefv, Dok2, P2rx7, Cerkl, Rgs18, Tpp1, Gas7, Tmc6, Pias4, Terb1, Casp3, 2310022A10Rik, Ccdc18, Scpep1, Tmem236,
Tmem121b, C1qa, Osbpl11, Cd300c, Il2ra, Ankrd44, Adamts2, C3, Pip4k2c, Cd200r1, Osgep, Arhgap11a, Marco, Cacna2d4, Tmt1a3, Trpm2, Slamf8, Gsdma, St18, Cd300ld5, Mfng, St8sia4, Tom1, Renbp, Ppcs,
Sucnr1, Fcgrt, Cd53, Cd74, Me2, Glipr1, Ptprj, P2ry12, Sfmbt2, Otulinl, Lst1, Rcsd1, Fdx2, Card6, Tet3, Gpr183, Il4i1, Dhrs9, Lats2, Gapt, Dnmt1, Rp2, Recql, Pdgfb, Gas2l3,
Soat1, Ctsb, Relb, Slc9a9, Cd300c2, Bub1b, Sowahd, Siglech, Ogfrl1, Chst11, Tnfrsf1b, Samhd1, Ifi205, Stac3, Ccnt1, Tsr3, Phtf1, Zfp292, Ptch1, Nsmaf, Cul5, Cd180, Minar1, Cd1d2, Mtfr2,
Fam117a, Tsc2, Ccr5, Ubap2, Tmem106a, Ebi3, Ric1, Casp1, Txnrd1, Tnfsf8, Marf1, Mr1, Ciao2a, H2-Ea, Rap2c, Siglecg, Itgb2, Hspbap1, Ctsa, 6430548M08Rik, Alox5ap, Fkbp15, Foxm1, Rnase6, Ptbp1,
Fut1, Dram1, Psg20, Klhl6, Pip4k2a, Il10, Racgap1, Cmtm7, Hk3, Pirb, Parp4, Ppt1, Cd300lf, Ftl1, Msr1, Uqcrc2, Tom1l2, Csgalnact2, Ect2, Drc3, Kcne1, Tmem144, Nceh1, Ncf2, Aif1,
Wdr62, Lair1, Ccr1, Mrc1, Unc93b1, Aspm, C1s2, Lpxn, Erp29, Wwp2, Pmfbp1, Arfgef2, Itga4, Cytl1, Ushbp1, Fpr-rs3, Dok3, Emb, Prkcb, Chaf1a, Dpep2, Htr7, Kat5, Scn9a, Pdgfra,
Slc31a2, B4galnt3, Kcnu1, Adpgk, Tgfbi, Atp8b2, Tdg, Ctsz, Mapk3, Anpep, Pik3ap1, Agtrap, Fmn1, Clec10a, C2, Dcn, Dck, Dapp1, Mrps2, Wdfy4, Hexb, Rhno1, Apbb1ip, Mroh1, Fam13a,
Cd300e, Cbx6, AI467606, Lpcat2, Lilra6, Dse, Il7r, Npl, Celf6, Ms4a6c, Cdcp1, Man1a, Ms4a7, Galns, Kcnab2, Hcst, Dock2, Ccl4, Lypd1, Tmem52b, Rnf144b, Gpr137b, Mfsd1, Slc39a12, Cd300lb,
Ms4a4a, Psg28, Foxn2, Bcat1, Fndc3a, Kcnj1, Sirpb1c, Ykt6, Dusp1, Clec4d, Rc3h2, Tmt1a, Snx30, Psme3ip1, Hapstr1, Srgn, Asgr2, Gpsm3, Gaa, Rasgrp4, Ncstn, Cenpf, Spn, Slc37a2, Mis18bp1,
Washc5, Opn3, Cd200r4, Zfp512, Vps33a, Brdt, Slc1a3, Lin52, Ptpn6, Slc7a7, Slc11a1, Ms4a6d, Gimap4, Taf6l, Pycard, Dock8, Anln, Stk4, Slc25a24, Tmem150b, Micos13, Fpr-rs4, Ubash3b, Ms4a6b, Mtm1,
Aplp2, Scimp, Cd300a, Trub2, Naga, Cabp4, Sgo1, Marchf8, Slitrk4, Fbp1, Kdm4c, Cd164, Pkn1, Mertk, Col6a3, Cd209e, Rin3, Was, Ptpn22, Oscar, Cln3, Tfcp2l1, Fcgr2b, Mrpl27, Cpm,
Cklf, Camk1, Tlr4, Cept1, Fcgr3, Cyth3, Fyb1, Tagap, Fmnl1, Hck, Trappc2l, Btk, Galc, Mcoln1, Atp6v1c1, Ear6, Rassf2, Plek, Tm6sf1, Epb41l3, Plb1, Ifi204, Adam28, Cd209a, Plcl2,
Rnaset2b, Henmt1, Ilf3, Wdr26, Ucp2, Ceacam14, Zfp804a, Tmem116, Ncf1, Plcb2, Ms4a14, Zfyve26, Elmo1, Slc46a2, Pla2g7, Creg1, Sppl2a, Psap, Gprin3, Arhgap18, Cdk20, Ccdc88a, Med13l, Zbtb34, Rab8b,
Ceacam13, Uqcc6, Lactb2, Csf3r, Akr1b1, Slc25a32, Capza1, Cd300ld4, Psg16, Rnft1, Snrpa, Tpk1, Vsig4, Xpnpep2, Pik3cg, Ccr1l1, Snx6, Tmem258, Ptpro, Resf1, Il18, Cd300ld, Vsir, Slfn1, Washc2,
Olr1, Ear14, Capg, Nfam1, Nabp1, Exoc8, Csf2rb, Washc4, Arl11, Mgat4a, Zeb2, Folr2, Cd38, Iqgap2, Cybb, Kmo, Ap1s2, Slfn3, Dapk1, Ceacam5, Cr1l, Havcr2, Lyz3, C1ra, Cdkl3,
Plbd1, Arhgdib, Tnfaip8, Slco2b1, Coro1a, Slc35a5, Fermt3, Cd1d1, Rnf13, Nxf3, Rpgrip1, Macroh2a1, Capza1b, Vps26c, Rnaset2a, Il12rb1, Cd209b, Hoxc5, Cd163, Vps26a, Ccnyl1, Bub1, Glipr2, Rnase2a, Spred3,
Htatip2, H2-DMb2, Emilin2, Npy1r, Ube2b, Fpr1, Slc46a3, P2ry1, Trim14, Tbxas1, Ceacam11, Bin2, Cfp, Osbpl8, Arl4c, Aph1b, Adamts5, Csf1r, Gpr85, Fstl1, Grb2, Rnf220, Clec12a, Slc13a3, Nthl1,
Rgs10, Patl2, Clec5a, Xkr9, H2-Oa, Ttl, Supt16, Itgax, Lilra5, Pltp, Ly96, Ear2, Prkacb, Myo7a, Trem2, Tlr6, Slc35f6, Arhgap9, Adamdec1, Dpep3, Myo1f, Dmxl2, Rab42, Ctss, Pik3r6,
Myo5a, Ppm1h, Dok1, Cyrib, Ikzf1, C3ar1, Rcn3, Cd300ld3, Plbd2, Sirpb1a, Psg22, Tchh, Slfn4, Plxnc1, Ube4b, Bmp2k, Tnfaip8l2, Tmem163, Cd52, Pierce1, Iqgap3, Cd33, Adap2, Dennd6a, Slc6a6,
Eif2ak4, Frmd4a, Slc36a1, Fcer1g, Kctd12, Mpp1, Dlgap5, Ptk2b, Fgl2, Tacc3, Evi2, Trim55, Selplg, C1qc, Slamf6, Cd200r3, Mgl2, Fmr1, Pira2, Ubap2l, Rnf149, Kynu, Gtsf1, Eaf2, Methig1,
Plk4, Fut4, Nckap1l, Rubcnl, Trim38, Tgoln1, Gpnmb, Hacd4, Npc2, Cd28, Fgd2, Cd86, Gpbar1, Slc24a4, C5ar2, Pi4k2a, Slc17a9, Myo9b, Lipa, Zc3h12d, Sirt1, Susd1, Prss36, Reck, AB124611,
Lgmn, Tlr2, St14, BC005537, Aox1, Pik3r5, Tulp3, Ear10, Tram2, Dab2, Dhps, C5ar1, Lrrk1, Mro, Nagk, Lrrc25, Dvl2, Hacl2, Phf3, Loxl3, Itgad, Phf20l1, Tbc1d12, Ear1, Tagap1,
Apoc1, Cd200r2, Clec4a1, Mknk1, Ccdc88b, Fam78a, Arpc5, Aph1c, Gnptg, P2ry13, Stk17b, Commd4, Chit1, Vnn1, Nefh, Kcnj5, Lama2, Rragb, Treml1, Atp6v1a, Cd300ld2, Arhgap45, Gimap1, Smap2, Psg17,
Ampd3, Ptprc, Ccar1, Melk, Irf5, Itgam, Gimap6, Pou2f2, Fcgr1, Lactb, Pwp1, Stat2, Cpvl, Dock10, Sae1, Hexa, Rap2b, Fuca2, Siglece, Nusap1, Rnase2b, Cd80, Polq, Rap2a, Fpr-rs7,
Kif20a, Sbno1, Atp6v1h, Ncf4, Ranbp3, Cass4, C1s1, Pla2g4a, Tsc1, Aoah, Snx14, Card9, Flt3, Ciita, Timd4, Cd14, Ubxn11, Ptpre, Tmem170b, Erap1, Nlrp3, Arrb2, Laptm5, Rbpj, Lamp1,
Ogdhl, Sub1, F13a1, Timm13, Ttyh3, Adam9, Tyrobp, Cmklr1, Tgfbr2, Spp1, Mpeg1, Dolk, Ifi211, Lcp2, Gmip, Fgr, Wdr11, Aldh3b1, Calhm6, Tbc1d9, Clcn5, Fbn1, Nlrc4, Psg29, Igsf21,
Bax, Tlr1, Kcnk13, Rab31, Disc1, Syne3, Abcc2, Clec4g, Themis2, Fer1l5, Ccdc152, Lyve1, Crb3, Siglec1, Dleu7, Trpv2, Catsper1, BC024978, Efhb, Alox5, Alox8, Gab3, Bora, Gns, Dennd2d,
Rad9a, Colgalt1, Arhgap30, Slc6a12, Mdm2, Pet117, Ssh2, Spocd1, Ptafr, Fli1, Acp5, Kcnq1, Zmynd12, Cd72, Snx2, Marchf1, Cxcl16, Msl3, Tnfaip2, Cd209d, Ccl3, Atp6v1b2, Pstpip1, Gtf2h1, Evi2a,
Cd209c, Csf2rb2, Abi3, Gpr65, Fgd3, Adprh, Tnpo2, M1ap, Gimap7, Sdcbp, Dnajc13, Rspry1, Gnb2, Ftl1-ps1, Lhfpl2, Acox1, Top2a, Inpp5d, Trem1, Fcer2a, Copa, Mmp7

Transcription factor: Tfec (transcription factor EC)
